# mitotic cytokinesis

Organism: Mus musculus
Source: Gene Ontology annotations
Aspect: biological process
Evidence codes: IBA biological aspect of ancestor; IEA electronic annotation; IGI genetic interaction; IMP mutant phenotype; ISO sequence orthology; ISS sequence or structural similarity; NAS non-traceable author statement

A cell cycle process that results in the division of the cytoplasm of a cell after mitosis, resulting in the separation of the original cell into two daughter cells.

Genes annotated directly (44):
- Ank3 (ankyrin 3, epithelial): involved in, ISO
- Anln (anillin, actin binding protein): acts upstream of or within, ISO | involved in, IBA
- Apc (APC, WNT signaling pathway regulator): acts upstream of or within, IMP (occurs in epithelial cell; occurs in intestine epithelium) PMID:17570218; IMP (occurs in small intestine crypt of lieberkuhn) PMID:17893240; ISO
- Aurkb (aurora kinase B): involved in, NAS PMID:17956729
- Birc5 (baculoviral IAP repeat-containing 5): involved in, NAS PMID:17956729; ISS; ISO
- Cdca8 (cell division cycle associated 8): involved in, NAS PMID:17956729
- Cep55 (centrosomal protein 55): acts upstream of or within, ISO | involved in, IEA
- Cfl1 (cofilin 1, non-muscle): acts upstream of or within, IMP PMID:15548599 | involved in, IBA
- Chmp4b (charged multivesicular body protein 4B): involved in, ISS
- Cit (citron): involved in, IEA; ISS; ISO
- Ckap2 (cytoskeleton associated protein 2): acts upstream of or within, ISO
- Daxx (Fas death domain-associated protein): acts upstream of or within, IMP PMID:15252119
- Efhc1 (EF-hand domain (C-terminal) containing 1): involved in, ISS; IBA; ISO
- Exoc1 (exocyst complex component 1): involved in, NAS PMID:22420621
- Exoc2 (exocyst complex component 2): involved in, NAS PMID:22420621
- Exoc3 (exocyst complex component 3): involved in, NAS PMID:22420621
- Exoc4 (exocyst complex component 4): involved in, NAS PMID:22420621
- Exoc5 (exocyst complex component 5): involved in, NAS PMID:22420621
- Exoc6 (exocyst complex component 6): involved in, NAS PMID:22420621
- Exoc6b (exocyst complex component 6B): involved in, NAS PMID:22420621
- Exoc7 (exocyst complex component 7): involved in, NAS PMID:22420621
- Exoc8 (exocyst complex component 8): involved in, NAS PMID:22420621
- Incenp (inner centromere protein): involved in, NAS PMID:17956729; ISS; IBA; ISO
- Kif23 (kinesin family member 23): involved in, ISS; ISO
- Kif4 (kinesin family member 4): involved in, ISS; IEA
- Lzts2 (leucine zipper, putative tumor suppressor 2): involved in, IEA
- Map9 (microtubule-associated protein 9): involved in, IEA
- Myh10 (myosin, heavy polypeptide 10, non-muscle): acts upstream of or within, IMP (occurs in cardiac muscle cell; occurs in left ventricle cardiac muscle) PMID:12893741; ISO | involved in, IBA
- Nusap1 (nucleolar and spindle associated protein 1): acts upstream of or within, ISO PMID:12963707 | involved in, IEA; IBA
- Pdcd6ip (programmed cell death 6 interacting protein): involved in, ISS; IBA; ISO
- Rbpms (RNA binding protein gene with multiple splicing): acts upstream of or within, IMP (occurs in primitive cardiac myocyte) PMID:35472321
- Septin7 (septin 7): acts upstream of or within, IMP (occurs in fibroblast) PMID:25122120
- Snx18 (sorting nexin 18): involved in, ISO
- Snx33 (sorting nexin 33): involved in, IEA; ISS; ISO
- Snx9 (sorting nexin 9): involved in, IEA; ISS; ISO
- Son (Son DNA binding protein): acts upstream of, ISS; ISO
- Spast (spastin): involved in, ISS; ISO
- Stambp (STAM binding protein): acts upstream of or within, ISO
- Stmn1 (stathmin 1): acts upstream of or within, IGI with Septin7 (occurs in hematopoietic cell) PMID:25122120 | involved in, IEA
- Stx2 (syntaxin 2): involved in, ISO
- Trim36 (tripartite motif-containing 36): involved in, ISS; ISO
- Usp8 (ubiquitin specific peptidase 8): acts upstream of or within, ISO
- Zfp365 (zinc finger protein 365): acts upstream of or within, ISO PMID:16617106
- Zfyve26 (zinc finger, FYVE domain containing 26): involved in, IEA

Genes annotated directly: involved in, ISS; IBA; IEA; ISO (5):
Rhoc Ect2 Racgap1 Jtb Unc119

Genes annotated directly: involved in, IBA (4):
Myh14, Rock1, Rock2, Rtkn

Genes annotated directly: involved in, ISS; IEA; ISO (5):
Arl3 Cul7 Kif20a Plk1 Rhob

Genes annotated directly: involved in, IEA; ISO (6):
Bbs4, Cenpa, Ier3ip1, Mitd1, Rab35, Sptbn1

Complexes and other annotated entities (3):
- Exocyst, Exoc6 variant: involved in, NAS PMID:22420621
- Exocyst, Exoc6b variant: involved in, NAS PMID:22420621
- Chromosomal passenger complex: involved in, NAS PMID:17956729

Further genes annotated to more specific terms (23):
Chmp2b Chmp5 Iqgap3 Iqgap1 Klhdc8b Chmp4c Mtmr3 Mtmr4 Zfyve19 Chmp3 Chmp1b Arf1 Rhoa Iqgap2 Ist1 Chmp1a Spart Chmp6 Chmp7 Chmp2a Vps4b Vps4a Cntrob

Identifier: GO:0000281
Synonyms: cytokinesis after mitosis
Parent terms: is a cytoskeleton-dependent cytokinesis; is a mitotic cell cycle process
Child terms with annotated genes: mitotic cytokinetic process (30)
